GO Cellular Component Annotations 2023
Organism: Homo sapiens
Source: Harmonizome
curated annotations of genes with cellular components

TERT (RNA-directed RNA polymerase complex; A protein complex that possesses RNA-directed RNA polymerase activity. (Gene Ontology, GO_0031379))
MAD2L2, POLD2, POLD3, REV3L (zeta DNA polymerase complex; A heterodimeric DNA polymerase complex that catalyzes error-prone DNA synthesis in contexts such as translesion synthesis and double-stranded break repair. First characterized in Saccharomyces, in which the subunits are Rev3p and Rev7p; a third protein, Rev1p, is often associated with the polymerase dimer. (Gene Ontology, GO_0016035))
MCM3, POLA1, POLA2, PRIM1, PRIM2 (alpha DNA polymerase:primase complex; A complex of four polypeptides, comprising large and small DNA polymerase alpha subunits and two primase subunits, which catalyzes the synthesis of an RNA primer on the lagging strand of replicating DNA; the smaller of the two primase subunits alone can catalyze oligoribonucleotide synthesis. (Gene Ontology, GO_0005658))
AP2A1, AP4B1, NCALD, RASSF9, SYNRG (trans-Golgi network transport vesicle membrane; The lipid bilayer surrounding a vesicle transporting substances between the trans-Golgi network and other parts of the cell. (Gene Ontology, GO_0012510))
ATL1, ATL2, ATL3, LNPK, RTN4 (endoplasmic reticulum tubular network membrane)
AP4B1 (cytoplasmic side of trans-Golgi network transport vesicle membrane)
TLR2, TLR6 (Toll-like receptor 2-Toll-like receptor 6 protein complex; A heterodimeric protein complex containing Toll-like receptor 2 (TLR2) and Toll-like receptor 6 (TLR6). (Gene Ontology, GO_0035355))
TLR1, TLR2 (Toll-like receptor 1-Toll-like receptor 2 protein complex; A heterodimeric protein complex containing Toll-like receptor 1 (TLR1) and Toll-like receptor 2 (TLR2). (Gene Ontology, GO_0035354))
CLDN5, CXADR, MPDZ, MTCL1, NEDD4, SLC28A2 (apicolateral plasma membrane; The apical end of the lateral plasma membrane of epithelial cells. (Gene Ontology, GO_0016327))
ABCB1, ABCC4, ABCG2, LCT, SLC38A1, SLC7A5 (external side of apical plasma membrane)
PPP4C, PPP4R1, PPP4R2, PPP4R3A, PPP4R3B, PPP4R3C (protein phosphatase 4 complex; The complex formed by the catalytic subunit of protein phosphatase 4 plus a regulatory subunit. (Gene Ontology, GO_0030289))
KLK8, PLAT, PLAU, SERPINA5, SERPINB6, SERPINE1 (serine protease inhibitor complex; A heterodimeric protein complex that contains a serine protease inhibitor and a protease; formation of the complex inhibits serine protease activity. (Gene Ontology, GO_0097180))
PRPS1, PRPS1L1, PRPS2, PRPSAP1, PRPSAP2 (ribose phosphate diphosphokinase complex; A protein complex having ribose phosphate diphosphokinase activity. (Gene Ontology, GO_0002189))
